# PMC1482580__F4

Organism: Homo sapiens
Source: Harmonizome dataset PFOCR Pathway Figure Associations 2024
Set type: pathway
Association: protein-pathway associations extracted from figures in published literature
Measurement: association by literature curation

EDA signaling in hair follicle development (Pathway Figure Optical Character Recognition, )

Genes (8):
- SOSTDC1 (sclerostin domain containing 1)
- SHH (sonic hedgehog signaling molecule)
- RELB (RELB proto-oncogene, NF-kB subunit)
- EDARADD (EDAR associated via death domain)
- EDAR (ectodysplasin A receptor)
- DKK4 (dickkopf Wnt signaling pathway inhibitor 4)
- LTB (lymphotoxin beta)
- DKK1 (dickkopf Wnt signaling pathway inhibitor 1)

Study: PMC1482580
Link: https://pfocr.wikipathways.org/figures/PMC1482580__F4.html
